peroxisome inheritance
Aspergillus nidulans FGSC A4, Gene Ontology annotations

The acquisition of peroxisomes by daughter cells from the mother cell after replication. In Saccharomyces cerevisiae, the number of peroxisomes cells is fairly constant; a subset of the organelles are targeted and segregated to the bud in a highly ordered, vectorial process. Efficient segregation of peroxisomes from mother to bud is dependent on the actin cytoskeleton, and active movement of peroxisomes along actin filaments is driven by the class V myosin motor protein, Myo2p.

Identifier: GO:0045033
Parent terms: is a peroxisome organization; is a organelle inheritance
Aspect: biological process
Evidence codes: IEA electronic annotation

Genes annotated directly (2):
- kfsA (protein kfsA): involved in, IEA
- ANIA_04579 (uncharacterized protein): involved in, IEA
